# CXCR3 chemokine receptor binding (GO:0048248)

Organism: Mus musculus
Source: miEAA, GO Annotations indirect mature

microRNAs (3):
mmu-miR-1943-5p, mmu-miR-186-5p, mmu-miR-122-5p
